IDH2
Saccharomyces cerevisiae, YeastEnrichr library PPI Hubs BioGRID 2018

Set type: interaction partners of the named gene

Genes (61):
- CCR4 (CCR4-NOT core exoribonuclease subunit CCR4)
- MMS22 (Mms22p)
- RVB2 (RuvB family ATP-dependent DNA helicase reptin)
- PIM1 (ATP-dependent Lon protease PIM1)
- RVB1 (RuvB family ATP-dependent DNA helicase pontin)
- TOM71 (protein channel TOM71)
- URA2 (bifunctional carbamoylphosphate synthetase/aspartate transcarbamylase)
- UBP3 (mRNA-binding ubiquitin-specific protease UBP3)
- SPB4 (ATP-dependent RNA helicase SPB4)
- COQ8 (protein kinase COQ8)
- SEC7 (Arf family guanine nucleotide exchange factor SEC7)
- VID24 (glucose-induced degradation complex subunit VID24)
- IDH1 (isocitrate dehydrogenase (NAD(+)) IDH1)
- TUB1 (alpha-tubulin TUB1)
- UBC
- PUF3 (mRNA-binding protein PUF3)
- ALD6 (aldehyde dehydrogenase (NADP(+)) ALD6)
- NAB2 (mRNA-binding protein NAB2)
- GCN1 (Gcn1p)
- TUB2 (beta-tubulin)
- NSG2 (Nsg2p)
- SSB2 (Hsp70 family ATPase SSB2)
- RPN11 (proteasome regulatory particle lid subunit RPN11)
- CDC28 (cyclin-dependent serine/threonine-protein kinase CDC28)
- DBP8 (ATP-dependent RNA helicase DBP8)
- CDC19 (pyruvate kinase CDC19)
- RCK1 (putative serine/threonine protein kinase RCK1)
- RPC82 (DNA-directed RNA polymerase III subunit C82)
- APE1 (metalloaminopeptidase APE1)
- HHT1 (histone H3)
- SGF29 (Sgf29p)
- ARO1 (pentafunctional protein ARO1p)
- MIC60 (Mic60p)
- SIP2 (Sip2p)
- SSC1 (Hsp70 family ATPase SSC1)
- RLP7 (Rlp7p)
- YPT7 (Rab family GTPase YPT7)
- PMP1 (proteolipid ATPase)
- KAP123 (karyopherin KAP123)
- RPC40 (DNA-directed RNA polymerase core subunit RPC40)
- TIF4631 (translation initiation factor eIF4G)
- COX4 (cytochrome c oxidase subunit IV)
- RPS0B (40S ribosomal protein uS2 RPS0B)
- ABF2 (DNA-binding protein ABF2)
- COX20 (Cox20p)
- DBF20 (serine/threonine-protein kinase DBF20)
- SPO13 (Spo13p)
- SAM50 (SAM complex subunit SAM50)
- RAD3 (TFIIH/NER complex ATP-dependent 5'-3' DNA helicase subunit RAD3)
- PTC6 (type 2C protein phosphatase PTC6)
- NEW1 (New1p)
- DHH1 (DExD/H-box ATP-dependent RNA helicase DHH1)
- RVS167 (amphiphysin)
- HHT2 (histone H3)
- PUF2 (Puf2p)
- SSA1 (Hsp70 family ATPase SSA1)
- LYS12 (homoisocitrate dehydrogenase)
- AIM4 (Aim4p)
- RPT3 (proteasome regulatory particle base subunit RPT3)
- BNI1 (formin BNI1)
- TEF1 (translation elongation factor EF-1 alpha)
